GO term: positive regulation of nuclear cell cycle DNA replication
Species: Xenopus tropicalis
Database: Gene Ontology annotations
Description: Any process that activates or increases the frequency, rate or extent of the DNA-dependent DNA replication that occurs in the nucleus of eukaryotic organisms as part of the cell cycle.
Identifier: GO:0010571
Synonyms: positive regulation of DNA replication involved in S phase; positive regulation of DNA replication involved in S-phase
Parent terms: is a regulation of nuclear cell cycle DNA replication; is a positive regulation of cell cycle process; is a positive regulation of DNA-templated DNA replication
Regulates: positively regulates nuclear DNA replication
Aspect: biological process
Evidence codes: IBA biological aspect of ancestor

Genes annotated directly (2):
- dbf4b (DBF4 zinc finger B): involved in, IBA
- dbf4 (DBF4 zinc finger): involved in, IBA
